inositol-5-diphosphate-1,3,4,6-tetrakisphosphate diphosphatase activity
Rattus norvegicus, Gene Ontology annotations

Catalysis of the reaction: 5-diphospho-1D-myo-inositol 1,3,4,6-tetrakisphosphate + H2O = 1D-myo-inositol 1,3,4,5,6-pentakisphosphate + H+ + phosphate.

Identifier: GO:0106211
Synonyms: 5-diphospho-myo-inositol 1,3,4,6-tetrakisphosphate diphosphatase activity; 5-diphosphoinositol 1,3,4,6-tetrakisphosphate diphosphatase activity; 5-PP-InsP4 activity
Parent terms: is a inositol diphosphate tetrakisphosphate diphosphatase activity
Aspect: molecular function
Evidence codes: IEA electronic annotation

Genes annotated directly (1):
- Nudt4 (nudix hydrolase 4): enables, IEA
